Organism: Homo sapiens
Source: Enrichr library huMAP
Set type: proteins that physically interact with the named protein or belong to its complex
Resource: http://proteincomplexes.org/

Genes (30):
- RPL14 (ribosomal protein L14)
- RPS12 (ribosomal protein S12)
- RPL31 (ribosomal protein L31)
- SRPK1 (SRSF protein kinase 1)
- RPL23A (ribosomal protein L23a)
- RPL3 (ribosomal protein L3)
- RPL13 (ribosomal protein L13)
- RPL27 (ribosomal protein L27)
- RPS14 (ribosomal protein S14)
- RPL6 (ribosomal protein L6)
- RPL35A (ribosomal protein L35a)
- BTF3 (basic transcription factor 3)
- RPS3A (ribosomal protein S3A)
- ZC3H8 (zinc finger CCCH-type containing 8)
- NOP58 (NOP58 ribonucleoprotein)
- RPLP0 (ribosomal protein lateral stalk subunit P0)
- RPS20 (ribosomal protein S20)
- RPL9 (ribosomal protein L9)
- RPS19 (ribosomal protein S19)
- RPL23 (ribosomal protein L23)
- RPS8 (ribosomal protein S8)
- RPL21 (ribosomal protein L21)
- RPS13 (ribosomal protein S13)
- RPLP2 (ribosomal protein lateral stalk subunit P2)
- RPL18A (ribosomal protein L18a)
- RPS15A (ribosomal protein S15a)
- FBL (fibrillarin rRNA 2'-O-methyltransferase)
- RPL12 (ribosomal protein L12)
- RPS15 (ribosomal protein S15)
- RPS3 (ribosomal protein S3)

Set: YBX3
